Organism: Homo sapiens
Source: Probes & Drugs

Targets (4):
- MAPT (microtubule associated protein tau): biochemical pActivity 5.5
- LMNA (lamin A/C): biochemical pActivity 6.1
- PMP22 (peripheral myelin protein 22): biochemical pActivity 4.37
- TYMS (thymidylate synthetase): inhibitor; drug target

Compound: DOXIFLURIDINE
